GO term: purine ribonucleotide salvage
Species: Mus musculus
Database: Gene Ontology annotations
Description: Any process which produces a purine ribonucleotide from derivatives of it, without de novo synthesis.
Identifier: GO:0106380
Parent terms: is a purine ribonucleotide biosynthetic process; is a purine nucleotide salvage
Child terms with annotated genes: GMP salvage (11); IMP salvage (9); AMP salvage (8)
Aspect: biological process
Evidence codes: IEA electronic annotation

Genes annotated directly (1):
- Ampd2 (adenosine monophosphate deaminase 2): involved in, IEA

Further genes annotated to more specific terms (15):
Ampd1, Pnp, Gmpr, Adss1, Impdh2, Gmps, Adss2, Adsl, Ampd3, Adk, Hprt1, Gmpr2, Impdh1, Ada, Aprt
